Disease: Radicular pain
Species: Homo sapiens
Database: DisGeNET, all sources
UMLS: C0278147
Class: Sign or Symptom

Score below 0.1, mostly text-mined (23):
IL6 OPRM1 CALCA CRK MAPK14 IFNG IL1A IL1B IL1RN CXCL8 MAPK1 PTGS2 SPARC TNF AIMP2 GRAP2 AHSA1 RNF19A POLDIP2 IL33 MIR17 MIR21 MIR223
